Organism: Mus musculus
Source: TISSUES (Jensen lab), knowledge channel; confidence from 1 to 5
Aspect: BrendaTissueOBO

Genes annotated directly: confidence 4, UniProtKB-RC (89):
Abca8b, Adgrv1, Ago4, Amotl1, Appl1, Arhgef15, Armcx2, Atosb, Bcl2l2, Bdp1, Bhlhb9, Bltp1, Casz1, Cdc5l, Cdh4, Cep135, Cep295, Cgn, Chd9, Cmip, Cobll1, Ctif, Deptor, Eif2ak1, Elapor1,
Enpp4, Entpd7, Fam20c, Fan1, Farp2, Fgd6, Fndc3b, G6pc2, Galns, Gcg, Gigyf1, Hbs1l, Hsph1, Kcnj11, Kdm4c, Lrrc56, Lrrn1, Mark4, Meak7, Mia3, Mrps31, Myof, Mysm1, N4bp1, Nphp3,
Osbp, Parp14, Parp4, Pfas, Pgghg, Pikfyve, Plekhh2, Pnkd, Ppm1h, Ppp4r4, Prdm16, Prex1, Prss53, Radil, Ralgapa2, Rc3h1, Sarm1, Sec16b, Secisbp2l, Sema4b, Shroom4, Sin3a, Sox15, Sp2, Spidr,
Stim2, Sybu, Tagln2, Tango6, Tmem41b, Tmx1, Ttbk2, Ttc39a, Wac, Whamm, Wwc1, Zfp526, Zfp629, Zfp90

Term: pancreatic islet
Irregular microscopic structures scattered throughout the pancreas and comprising its endocrine part (the endocrine pancreas). In humans, they are composed of at least four types of cells: the alpha cells, which secrete glucagon; the beta cells, which are the most abundant and secrete insulin; the delta cells, which secrete somatostatin; and the PP cells, which secrete pancreatic polypeptide. Degeneration of the beta cells, whose secretion (insulin) is important in carbohydrate metabolism, is the major cause of type I diabetes mellitus.
Identifier: BTO:0000991
Parent terms: part of endocrine pancreas
